Disease: spermatogenic failure 28
Species: Xenopus tropicalis
Database: Alliance of Genome Resources disease annotations
Description: A spermatogenic failure characterized by nonobstructive azoospermia and a Sertoli cell-only phenotype in testes that has material basis in homozygous or compound heterozygous mutation in the FANCM gene on chromosome 14q21.2.
Identifier: DOID:0111916
Synonyms: SPGF28
Parent terms: is a autosomal recessive disease; is a spermatogenic failure
Evidence codes: IEA electronic annotation

Associated genes (1):
- fancm (FA complementation group M): implicated via orthology, IEA based on FANCM (Hsa)
